Disease: ataxia-oculomotor apraxia 4
Species: Rattus norvegicus
Database: Alliance of Genome Resources disease annotations
Description: An autosomal recessive cerebellar ataxia that is characterized by onset of dystonia and ataxia in the first decade and that has material basis in homozygous or compound heterozygous mutation in the PNKP gene on chromosome 19q13.
Identifier: DOID:0081383
Synonyms: AOA4; ataxia-oculomotor apraxia type 4; ataxia with oculomotor apraxia type 4
Parent terms: is a autosomal recessive cerebellar ataxia; is a apraxia; is a ataxia telangiectasia; is a Hereditary Eye Diseases
Evidence codes: IEA electronic annotation

Associated genes (1):
- Pnkp (polynucleotide kinase 3'-phosphatase): implicated via orthology, IEA based on PNKP (Dme), PNKP (Hsa)
